# ZFP37 (ZFP37 zinc finger protein)

Organism: Homo sapiens
Source: ChEA3 tissue library, prostate
Content: genes co-expressed with the factor in samples of this tissue

Co-expressed genes (300):
GTF2H3, TSNAX, NUDT21, ZBTB41, KRR1, TRIM59, DCLRE1A, BPNT1, THAP5, PMPCB, NEK2, NUCKS1, NAIF1, NLN, NUP133, RAD1, CCDC25, CCDC77, CAND1, TDG, HSDL2, ZBTB6, TRMT1L, DBR1, TIPIN,
EPRS1, ZNF92, BRCA1, TATDN3, ZFP1, SRGAP2B, SPRTN, ACBD5, IPO9, RSRC1, CENPH, ESCO2, TIPRL, DARS2, TMEM209, ATF1, RAD51AP1, QRSL1, NSL1, CEP97, POT1, KIAA1586, NUF2, POLR1F, RPA3,
SLF1, CEP20, PANK1, ABRAXAS2, KBTBD3, SNW1, EIF4B, TMPO, SMC2, SKAP2, TTC33, SPA17, RAB29, FRG1JP, PDCL, KBTBD6, NUP62CL, TRUB1, CUL5, RPAP3, PIH1D2, PXMP2, SAXO6, ZNF595, NEMP1,
SMU1, MMUT, KICS2, KLHL12, GSTCD, RPP30, ASPM, ATL3, FSAF1, ZNF24, CHEK1, FANCD2, GTPBP10, UBE2V2, NDUFA5, LBR, NKAPD1, CKAP2, UCHL5, YEATS4, ZNF607, FBXO45, SDHC, SET, FAM111B,
DTL, NTPCR, RBM8A, SEPHS1, FDXACB1, UBE2T, CDKN1B, UHMK1, GGPS1, PCLAF, CPSF2, NUDT5, TWF1, PCGF6, ZNF271P, KIF11, ZNF658, ZNF138, DCAF12, CAPZA2, MIER3, COMMD2, TADA1, KBTBD7, SRP9,
ZNF730, FAHD1, IFT56, FIGNL1, COQ3, CCNA2, HAUS1, IDNK, C10orf88, POGK, FAM161A, ELOVL6, RFC2, CNOT7, DNAJC28, IARS2, COIL, ZNF883, TOMM20, COX15, WDR72, ZNF107, PHTF2, ZCRB1, CENPQ,
PIGX, STOX1, PRIM1, FRG1DP, GET1, KRAS, METAP2, AGPAT5, SDE2, HMGCR, PTCD2, KIF18A, VKORC1L1, SP4, TOPORS, ZNF569, MCM10, CCSAP, ANP32E, STRBP, CCNE2, CLPX, CAAP1, FAM218A, DHFR,
CDCA2, DNAJC22, RPL6, TCEA1, ISY1, GTPBP4, PBK, DDX50, NUP107, SSX2B, TMCO1, ZNF260, CACYBP, PDHX, ZFP91, CBX3, ELMOD2, ZNF180, RMI1, MAGOHB, DUT, HOXC9, ZNF681, BAG5, BLM,
SLC30A9, SINHCAF, PRPSAP2, DHX9, ZNF492, PLK4, LRRC37A9P, GFM1, KIF24, GMPS, PRC1, MRPS14, DENND10, HADHA, ZWILCH, TOPBP1, PPIA, FANCI, GNPDA2, RPL4, RDX, RPRD1A, ZNF658B, ELP4, HMMR,
SLC27A2, MRPS35, MTPN, CEP57L1, RRM1, DIS3L, TAF5, TSLIG3B, LDHB, NCAPG, GAS2L3, AGGF1, PSMC2, ANKRD18EP, MISO1, ZNF367, CDC23, TMEM106C, FKTN, RPSA, BROX, TMEM68, ZNF676, BORCS7, EID2,
CYP51A1, NETO2, HELLS, THNSL1, DHX40, GFM2, BRI3BP, HBS1L, NDUFS2, SVIP, NEK7, SHLD2P1, MCMBP, CCNT1, NAP1L1, CENPU, DCPH1, NLGN1, FBXO28, SRPK2, FANCF, BBS10, DIAPH3, SLBP, APPL1,
CENPK, HNRNPK, ING3, C5orf22, LIN9, C9orf40, ZNF214, COA6, EXOSC9, UBE2K, VPS33A, GMCL1, NABP2, CDK14, STMN1, ATE1, UCK2, CIAO2A, TIMELESS, USP1, ARHGEF39, LSM5, CDC73, TMEM237, PRKAA1
